Transcription factor: ZKSCAN7 (zinc finger with KRAB and SCAN domains 7)
Species: Homo sapiens
Database: ChEA3 tissue library, ovary
Content: genes co-expressed with the factor in samples of this tissue

Co-expressed genes (300):
GRIN1, OR5L1, IGSF21, NEU2, OPN1MW, PES1P1, OR11Q1P, RP11-1166P10.6, ANKRD54P1, SPMIP9, DNM1P30, RP11-349A22.2, RP11-529H20.3, RP1-20N18.4, LMAN1L, OR4K3, IPPKP1, RABEPKP1, RP11-497J7.2, ARL2BPP3, OR6N1, RP11-96L14.8, GS1-388B5.4, RP11-440I14.4, RP11-640N20.6,
PSMC1P6, OR8A2P, RP4-614C10.5, RP11-475I24.7, RPS4XP4, MTCYBP11, RP11-528A10.1, ABCD1P4, AC079781.8, MTCO1P54, ABC7-481722F1.1, RP11-74E24.2, KRT19P3, KCNK16, ASS1P4, AC017104.4, BRINP1, CHRNA3, EIF4BP8, RP11-545A16.3, BNIP3P20, CACNG2, RP11-30M20.1, RCC2P5, DUX4L34,
RBPMS2P1, RP11-434I12.5, AC125238.3, RP11-12M9.3, FKBP4P7, PPP1R26P4, CD300LG, ACP7, POLR2J4, ERICH4, LRIT2, RP11-298C3.2, TPT1P12, RP11-356O24.1, RP11-261C10.7, PABPC1P13, AC004899.3, ARHGAP36, FTLP10, PLN, TUBBP6, RP11-167N4.5, RP5-988G15.1, SLC25A1P3, ADH5P3,
MICOS10-NBL1, H2BC16P, FAM186B, RP11-109P14.2, TRGV9, IL40, RBM8B, CTD-2550O8.7, TSGA10IP, HSDL1, RPL26P19, RP11-345J4.3, MAPK8IP2, RP11-402P6.9, AC020983.5, CEACAMP11, TMEM74B, IGKV1D-12, NACA2, CTRB2, PSAT1P4, FCER2, UBE2QL1, RP11-292B8.2, UNGP3,
HSFX2, MAPK14, RPL19P20, TSPY5P, MRPL9P1, EIF4A2P5, RP11-638L3.4, RPGR, AC000077.2, NLK, RP11-552J9.14, C5AR2, RP11-820K3.2, PPP6R1, LARP1BP2, FAM222A, GS1-590J6.2, AMZ2P1, OR1F12P, CH17-125A10.1, KLK2, PCGF6, NOTO, OR8B3, AC068491.3,
RP4-791K14.2, TAAR8, AC090283.3, RPL7P22, NANOGP7, PKD2, LPAR5, HSPB9, FOXD4L6, RP11-347C12.3, TPRN, FAM24A, PROKR1, DAGLA, NARS1P2, TRIM56, RP11-76E16.2, TMBIM7P, DLGAP4, FAM234A, HRH2, RAB5B, PPFIBP2, RP3-382I10.3, AUH,
PPARGC1B, PRSS40A, DNAAF6, CDH26, ZBTB4, OR4A21P, ST8SIA3, HOXC4, PRAMENP, HAND2, YBX1P4, RP11-434D2.9, RNF113B, ARID5A, ZGPAT, ST3GAL1P1, AC136289.1, CDCP2, RP11-644F5.15, RP11-402L1.12, BRD7P6, RPL5P1, OR9G9, DDX3P3, ALG1L2,
LTO1, PRR9, SHH, RP11-10D7.5, EPHA6, RP11-542C16.2, CCNB3P1, HEYL, INKA2, TRIM26, ZNF677, RP11-128B16.5, CRX, RAD54L2, CH17-60O17.7, RP11-164C12.1, PLA2G7, AC002985.3, RAG2, RP3-359N14.1, AC064836.3, RAB15, FMN1, TNR, RP11-56P9.8,
CCL15, WDR31, CNPY4, RP11-561C5.4, RP11-86K22.1, RP11-56P9.10, CERKL, CTB-60B18.23, SLC25A44, REG4, LYPLA2P2, RP11-390K5.1, RWDD4P1, R3HCC1, FOXA1, CEACAM19, RP11-73M18.11, RP11-214N16.2, A4GALT, OR4F16, OR4F29, ABC7-42418200C9.1, FRMD3, CTD-2542C24.2, AC012454.4,
GARIN5A, IGKV2OR22-4, RLN1, RNFT2, PRUNE1P1, C22orf15, RP11-54D18.2, MGC2752, FEZ1, FAM163A, FAM74A4, METRNL, IGSF1, CALCOCO2, AGAP13P, IQCE, ETV7, TIGD3, SYBU, ARMC3, TMIE, DPY19L2P3, ALOXE3, ZSWIM7, CENPB,
RP11-81A22.5, RPL34P26, BLACE, MOGAT3, KRT18P16, DCST2, TRIM61, CAPN15, RP11-566K19.9, NMUR1, LRRC37A5P, LHX5, ABC13-47488600E17.1, SNTG1, CUL1P1, SOST, AP1B1, RP11-798K23.3, HOXC6, TMEM191B, HEXIM1, AC068044.1, MTND3P2, RPH3A, APLN,
SALL4P2, AL353662.1, SMIM31, CATIP, CA8, COMMD5, RPS4XP6, HSPA8P5, NWD1, SETDB1, STYXL2, MEF2A, CTD-2272G21.2, HMGB3P15, CALHM2, LEMD3, DOCK8-AS1, CTD-2027I19.2, KCTD19, EBPL, CAMK2B, UPK2, ARPIN, INSRR, ELAVL3
